Biliary Tract Neoplasm
Homo sapiens, DisGeNET, all sources

UMLS: C0005426
Class: Neoplastic Process

Score 0.3 or more (6):
CDKN2A ELF3 ERBB2 IDH1 IDH2 PRKACB

Score 0.1 to 0.3 (3):
PTPN3 STK11 RNF43

Score below 0.1, mostly text-mined (8):
MGMT, CCK, CD44, CLDN4, GAST, MSH2, MUC4, MUC5AC
